# ZNF839

Organism: Homo sapiens
Source: Enrichr library Enrichr Submissions TF-Gene Coocurrence
Set type: genes that most often occur with a transcription factor in gene lists submitted by users
Resource: http://amp.pharm.mssm.edu/Enrichr

Genes (299):
MAP2K3, TRIB1, ARID5B, MKNK2, ERC1, SVIL, STK40, PGF, LCOR, CCDC88C, EFNA2, B3GNT2, CALM1, S100A10, VEGFA, DPYSL2, NFIA, NDRG1, VGLL4, BAZ2B, FBXO11, AURKB, RCC2, IVNS1ABP, TSC22D1,
BAIAP2, FOXN3, CLSTN1, KMT2B, JADE2, WDR74, SPATS2L, LMNA, MEF2D, PDPK1, CDKN1A, PFKFB3, FANCA, JUN, SOCS2, ARID3A, LMNB1, PTGR3, E2F2, NCOA7, TRIP11, LPP, BCL9L, GNAS, KIF1B,
COLEC11, OSER1, MRTFA, EFNA1, SP100, FOXP1, PITRM1, KAT6B, SP3, NEDD4L, PKM, PPP2R5C, SLC2A3, BCAR3, ZMYND8, RALGDS, ASB13, SGK3, FEM1C, PPP1R15A, PRNP, FASN, HHAT, PRKAG2, NEK6,
TNRC18, SRGAP1, RBM5, ASAP1, ABCB1, CHEK2, CTDSP1, CEBPB, PRKCSH, MAP3K6, NCOA3, HOOK1, TLE3, ABCA7, SH3PXD2A, RAI1, HES1, PDE8A, DYNC1H1, TRIOBP, AZIN1, SMARCA2, FBF1, SLC27A3, UBE2T,
BCOR, TENT5C, CYTH1, KDM6B, BHLHE40, TEDC1, SYNE2, GADD45A, ARID1B, ANXA2, IRF2BPL, HIVEP2, EGR1, TINAGL1, PIEZO1, WNK1, CHD7, CUX1, SMIM29, SLC38A2, MDM4, RCOR3, CCND1, ADGRE5, SEMA4B,
ATP2B4, SRCAP, TOB1, PDE4DIP, LDHA, RBM17, PTP4A2, DDR2, ZBTB40, DDIT4, HNRNPU, ASXL1, DNPEP, KIF11, ETS1, CASP8, TRIB3, CXXC5, HSPB1, IRS1, PTMA, SLC7A5, NFKB2, FLNB, PTCH1,
MRC2, KLF13, FOS, EEF2K, SIN3A, MLF2, ARHGEF2, EHD1, FNDC3B, SQSTM1, CADPS2, PFKP, ID1, AKAP12, ZMIZ1, ACTG1, TNS3, TSC1, RCOR1, PER1, SERPINB8, FOXO3, SMAD3, MXI1, KNL1,
PRKCE, VIM, SREBF1, GSE1, TGIF1, ZCCHC2, TRIM8, SMAD6, SGMS1, PMEPA1, ZNF395, SOCS3, PKN1, BCL11A, ATP1B1, SERPINH1, DUSP1, TRAF3, CHD6, SLC11A2, PCDHB16, MPRIP, KLF6, MYCBP2, TCF4,
DUSP5, SPRED2, EGFR, CHD2, TCF7L2, MYC, RERE, BCL6, SORL1, AHNAK2, CELSR1, AURKA, TXNIP, GTF2I, NFKB1, EIF5, DUSP4, AHNAK, INF2, SOX4, ANKRD11, NEURL1, ITM2C, POLR1B, RIPOR1,
ZNF692, POGZ, CHD9, IER5, ABCA1, TRAPPC9, ADM, PDXK, PXDN, PLEC, TRIM33, VSIG2, ZFHX3, CBX4, CLIC4, HNRNPF, CAPN2, MACF1, DHRS3, WSB1, ACTB, GPI, CDKN2C, MARCKS, ZC3H4,
GDF15, PRG2, HOOK2, ECE1, BTG2, CDC20, SETBP1, ZFP36L1, SLC16A3, MYO18A, NCOR2, CFLAR, ECT2, ARID1A, TRAK1, DDOST, PIGU, MPZL1, PHLDA1, POLR1G, ATP8B2, NEAT1, RREB1, ZBTB7B, FKBP5,
CPT1A, TPM1, LRIG1, IRF2BP2, UHRF1, CD44, FOSB, ID3, IER2, CTDSP2, SGK1, TCF3, EPRS1, IFIT3, GADD45B, MYH9, MELTF, LDLR, BANP, SMAD7, NRP1, MKI67, AKAP13, CIRBP
